DACH1 human tf ARCHS4 coexpression
Homo sapiens, Enrichr library ARCHS4 TFs Coexp

Set type: genes whose expression correlates most with the named gene across public RNA-seq samples
Resource: http://amp.pharm.mssm.edu/archs4

Genes (299):
PGAP1, DZIP1, FAM227A, PDCD6IPP2, GJD2, RIMS2, SLC9A4, ZNF827, PPP1R9A, CTD-2574D22.6, TTC3, EBF3, RPL35AP31, NDN, EPHB2, CXXC4, FTLP10, SLC17A6, INA, NNAT, NREP, ZFHX4, LRRC49, SKIDA1, CTNND2,
CELF3, ATOH1, RP3-403A15.5, GDAP1L1, RUFY3, EFS, C18orf32, AKAP9, OTX1, MSANTD3-TMEFF1, C22orf42, INSM1, SERF1B, PHF14, RIPPLY3, LMX1B, TSHZ2, TMEFF1, ZNF286B, MARCKS, AC010980.2, AC013268.3, DOCK7, ABI2, LLNLF-187D8.1,
JAM2, TCAF1, RUNDC3B, ADGRL3, CCNI, DDAH2, MAPK10, SOX11, IL17RD, NSD3, POU3F2, KAT6B, GAREM2, ZNF695, PLCH1, TUBA1A, NICN1, ZNF292, STMN2, PCDHGB6, FIGN, TSPAN11, RP11-402L1.12, RNFT2, NCAM1,
RFX3, RNF144A, CELF5, SSBP3, PLEKHA5, STMN1, GTF2IP1, DCC, PHF21B, UBE2E3, TOX3, CBX5, HOOK3, ASXL3, MAGED4B, AGO1, EBF2, EGR1, PTPRN2, CNTNAP5, ZFP28, STMN4, ZIC1, TMEM200C, KLHL35,
TIA1, RSF1, MAP6, KCNT2, ZDHHC15, CASK, RP1-37M3.8, NKAIN1, NHLH2, TMEM121B, ZC3H8, TRIM67, ABAT, CELF4, KIF5C, CELSR3, HECW1, PRDX2, AGPAT4, LRRC55, PBX1, PCDHA4, CDON, RPAIN, APC2,
CRMP1, ROBO2, SAP30, ZNF423, OLIG3, ZNF618, TMEM169, PNISR, BAZ2B, NPAS3, DMRT3, SSTR2, CEP41, ZNF532, ZNF521, SRGAP3, SOX12, WNK3, FBLL1, ZNF462, KCNA4, ARK2C, ZNF608, KALRN, DAAM1,
PTPRD, LMX1A, DDX25, WDR17, SCN3B, SYT13, YWHAE, BASP1, ZC2HC1A, ARL3, KIAA1958, CSRNP3, FBXO48, CHD7, CRB2, CFAP36, KCNH8, PAX6, EN1, NOVA1, SEPTIN3, MAP2, CNTFR, TMSB15B, EFNB2,
STOX2, NUDT3, ZNF566, PHIP, BOC, BEX3, IGFBPL1, AFDN, RP11-33B1.1, ZSCAN18, CLVS1, FIMP1, TUBB2B, ZNF844, GAP43, SOX1, ELAVL4, TAGLN3, BEX2, DPYSL5, DPYSL3, NAV1, RP11-722G7.1, KIF1B, ZCCHC18,
EIF4BP9, LIX1, FAM161A, MYEF2, NHLH1, KIF3A, LHX9, MEIS2, ZFTA, BEX1, SCN3A, SEMA5B, ZNF7, ZNF382, SRP14, DPYSL4, RP11-51L5.7, COL4A6, GPC2, DRAXIN, VANGL2, GPR173, IGDCC3, KCNK10, ELAVL2,
ID4, DCLK2, MARCKSL1, SAT2, MATCAP1, MAGI3, PCDHB14, PBX3, PPM1L, KIAA0408, CDH2, PFN2, TSPAN18, POU3F3, NSG2, ZFHX2, GSTA4, PCDH17, TAS2R4, MIR1915HG, NR2F1, ARX, LRRC4C, MAP1B, TCEAL7,
CADPS, ST18, SBK1, CHGB, LHX2, CNIH2, ST8SIA1, ELAVL3, PPFIA2, RBP1, SOBP, CCDC88A, CTNNA2, SDK2, CDKN1C, LGI1, DPYSL2, GRIP1, SETBP1, TRAPPC13P1, KMT5B, PGM2L1, DOK6, ATRX, PAK3,
TMSB15A, BRSK2, FZD3, FOXG1, GREB1L, GDF11, NKAIN4, JAKMIP2, CCDC181, CDH4, RP11-542C16.2, DYNC2LI1, CHRNA7, ZNF738, PRR16, POU3F4, MYT1, GRK4, ST8SIA2, LHX5, TENM4, LINC02210, VSX1, TMEM163
